Organism: Caenorhabditis elegans
Source: Alliance of Genome Resources disease annotations
Evidence codes: IEA electronic annotation

Associated genes (4):
- mua-6 (Intermediate filament protein ifa-2): implicated via orthology, IEA based on Krt4 (Mmu)
- ifb-2 (Intermediate filament protein ifb-2): implicated via orthology, IEA based on Krt4 (Mmu)
- ifa-1 (Intermediate filament protein A;Intermediate filament protein ifa-1): implicated via orthology, IEA based on Krt4 (Mmu)
- ifa-3 (Intermediate filament protein ifa-3): implicated via orthology, IEA based on Krt4 (Mmu)

Disease: white sponge nevus
A skin disease characterized by a defect in the normal process of keratinization of the mucosa.
Identifier: DOID:0050448
Synonyms: hereditary mucosal leukokeratoses; hereditary mucosal leukokeratosis; white sponge nevus of Cannon
Parent terms: is a Genetic Skin Diseases
